# blood flow velocity

Organism: Homo sapiens
Source: Harmonizome dataset GAD Gene-Disease Associations
Set type: disease
Association: gene-disease associations curated from genetic association studies
Measurement: genetic association by data aggregation from genome-wide association and other genetic association studies

disease cluster belonging to disease group cardiovascular (Genetic Association Database)

Genes (25):
- B3GALT2 (beta-1,3-galactosyltransferase 2)
- BORA (BORA aurora kinase A activator)
- CDC73 (cell division cycle 73)
- COL26A1 (collagen type XXVI alpha 1 chain)
- CYP2E1 (cytochrome P450 family 2 subfamily E member 1)
- DENND2B (DENN domain containing 2B)
- EFNA5 (ephrin A5)
- ETV6 (ETS variant transcription factor 6)
- EYA2 (EYA transcriptional coactivator and phosphatase 2)
- FMN1 (formin 1)
- LIPC (lipase C, hepatic type)
- LRMDA (leucine rich melanocyte differentiation associated)
- NRXN3 (neurexin 3)
- OLFM3 (olfactomedin 3)
- OPRD1 (opioid receptor delta 1)
- PDE4B (phosphodiesterase 4B)
- PDE5A (phosphodiesterase 5A)
- PPP2R2B (protein phosphatase 2 regulatory subunit Bbeta)
- PTPN14 (protein tyrosine phosphatase non-receptor type 14)
- RAP1GDS1 (Rap1 GTPase-GDP dissociation stimulator 1)
- SCEL (sciellin)
- SPRN (shadow of prion protein)
- STAMBPL1 (STAM binding protein like 1)
- TCF12 (transcription factor 12)
- WWOX (WW domain containing oxidoreductase)
